Organism: Pseudomonas aeruginosa PAO1
Source: Gene Ontology annotations
Aspect: molecular function
Evidence codes: IEA electronic annotation

Genes annotated directly (1):
- coaD (phosphopantetheine adenylyltransferase): enables, IEA

GO term: [citrate (pro-3S)-lyase] ligase activity
Catalysis of the reaction: ATP + acetate + (citrate (pro-3S)-lyase) (thiol form) = AMP + diphosphate + (citrate (pro-3S)-lyase) (acetyl form).
Identifier: GO:0008771
Parent terms: is a acid-thiol ligase activity
